Relations of Homo sapiens HERC4 in MSigDB transcription factor motif sets, through Pathway Commons

HERC4 has its expression controlled by CEBPA; CUX1; ELK1; ETS1; ETV7; GABPA; GABPB1; GABPB2; HSF2; MAZ; NRF1; ONECUT1; SOX9; SP1; ZEB1.